BUPROFEZIN
Homo sapiens, DSigDB

Evidence: PubChem bioassay activity

Targets (5):
- AR (androgen receptor)
- ESR1 (estrogen receptor 1): Potency 48.9662 uM; Ratio Potency (uM) 54.941 uM
- NFE2L2 (NFE2 like bZIP transcription factor 2): Potency 61.1306 uM; Potency 68.5896 uM
- NR1H4 (nuclear receptor subfamily 1 group H member 4)
- NR1I2 (nuclear receptor subfamily 1 group I member 2): Potency 11.2202 uM
